# autosomal dominant hypophosphatemic rickets

Organism: Rattus norvegicus
Source: Alliance of Genome Resources disease annotations
Evidence codes: IEA electronic annotation

A rickets characterized by low levels of serum phosphate and elevated levels of ALP and phosphaturia and that has material basis in autosomal dominant inheritance.

Associated genes (1):
- Fgf23 (fibroblast growth factor 23): implicated via orthology, IEA based on FGF23 (Hsa), Fgf23 (Mmu)

Identifier: DOID:0050948
Synonyms: ADHR; autosomal dominant hypophosphatemia; hypophosphatemic rickets, dominant; vitamin D-resistant rickets, autosomal dominant
Parent terms: is a autosomal dominant disease; is a Familial Hypophosphatemic Rickets
